Disease: familial focal epilepsy with variable foci 1
Species: Xenopus laevis
Database: Alliance of Genome Resources disease annotations
Description: A familial focal epilepsy with variable foci that is characterized by focal seizures arising from different cortical regions in different family members and that has material basis in heterozygous mutation in the DEPDC5 gene on chromosome 22q12.
Identifier: DOID:0081421
Synonyms: FFEVF1; partial epilepsy with variable foci
Parent terms: is a familial focal epilepsy with variable foci
Evidence codes: IEA electronic annotation

Associated genes (2):
- depdc5.L (DEP domain containing 5 L homeolog): implicated via orthology, IEA based on DEPDC5 (Hsa)
- depdc5.S (DEP domain containing 5 S homeolog): implicated via orthology, IEA based on DEPDC5 (Hsa)
